L4.7 larva Ce
Caenorhabditis elegans, WormBase development annotations

The eighth sub-stage of the L4 larva. vulFs have migrated closer such that the lumen is narrowed in the dorsal section. The approximate cutoff is when the width of the channel is less than the width of the vulD nucleus. At 20 Centigrade: 42.3 hours after hatching, 8.3 hours from the L3-to-L4 molt.

Identifier: WBls:0000690
Parent terms: is a occurrent; is a C. elegans life stage occurring during L4 larval stage; part of L4 larva Ce

Genes expressed at this stage (6):
- dmd-9 (DM domain-containing protein): WBPaper00064718
- ida-1 (Receptor-type tyrosine-protein phosphatase-like ida-1): WBPaper00054725
- let-4 (Leucine-rich repeat-containing protein let-4): WBPaper00060366
- mup-4 (Transmembrane matrix receptor MUP-4): WBPaper00060366
- nlp-3 (Neuropeptide-Like Protein): WBPaper00054725
- ser-4 (G-protein coupled receptors family 1 profile domain-containing protein): WBPaper00054725

Genes expressed at this stage: WBPaper00046933 (7):
- best-13 (Bestrophin homolog 13)
- ceh-2 (Homeobox protein ceh-2)
- daf-6 (SSD domain-containing protein)
- egl-38 (Paired box protein 5 homolog)
- cdh-3 (Cadherin-3)
- egl-17 (uncharacterized protein)
- egl-26 (Egg-laying defective protein 26)
